Organism: Saccharomyces cerevisiae S288C
Source: Saccharomyces Genome Database phenotype annotations

Genes whose perturbation gives this phenotype (1):
- PUN1 (Pun1p): null, classical genetics PMID:21223946

Phenotype: metal resistance: decreased (arsenic trichloride)
Parent terms: is a metal resistance: decreased
